Structure: hyp1
Species: Caenorhabditis elegans
Database: Alliance of Genome Resources curated wild-type expression
Description: Cylindrical hypodermal syncytium in head
Identifier: WBbt:0004694
Parent terms: is a hypodermal cell; is a syncytium; part of anterior hypodermis

Genes expressed here (39):
- btbd-10 (BTB domain-containing protein): (Nematoda Life Stage, in situ reporter) PMID:11997343
- cdc-42 (Cell division control protein 42 homolog): (Nematoda Life Stage, in situ reporter) PMID:29608564
- cki-1 (Cyclin-dependent kinase inhibitor 1): (Nematoda Life Stage, in situ reporter) PMID:17251264
- clh-1 (CBS domain-containing protein): (Nematoda Life Stage, in situ reporter) PMID:11078724
- hpl-1 (Chromobox protein homolog hpl-1): (Nematoda Life Stage, in situ reporter) PMID:16905130
- let-7 (ncRNA): (Nematoda Life Stage, in situ reporter) PMID:18981266
- lin-29 (C2H2-type domain-containing protein;Zinc finger transcription factor lin-29): (Nematoda Life Stage, immunohistochemistry) PMID:8756296
- lin-4 (ncRNA): (Nematoda Life Stage, in situ reporter) PMID:18981266
- mir-230 (ncRNA): (Nematoda Life Stage, in situ reporter) PMID:18981266
- mir-235 (ncRNA): (Nematoda Life Stage, in situ reporter) PMID:18981266
- mir-237 (ncRNA): (Nematoda Life Stage, in situ reporter) PMID:18981266
- mir-238 (ncRNA): (Nematoda Life Stage, in situ reporter) PMID:18981266
- mir-241 (ncRNA): (Nematoda Life Stage, in situ reporter) PMID:18981266
- mir-35 (ncRNA): (Nematoda Life Stage, in situ reporter) PMID:18981266
- mir-359 (ncRNA): (Nematoda Life Stage, in situ reporter) PMID:18981266
- mir-41 (ncRNA): (Nematoda Life Stage, in situ reporter) PMID:18981266
- mir-42 (ncRNA): (Nematoda Life Stage, in situ reporter) PMID:18981266
- mir-44 (ncRNA): (Nematoda Life Stage, in situ reporter) PMID:18981266
- mir-46 (ncRNA): (Nematoda Life Stage, in situ reporter) PMID:18981266
- mir-47 (ncRNA): (Nematoda Life Stage, in situ reporter) PMID:18981266
- mir-53 (ncRNA): (Nematoda Life Stage, in situ reporter) PMID:18981266
- mir-71 (ncRNA): (Nematoda Life Stage, in situ reporter) PMID:18981266
- mir-785 (ncRNA): (Nematoda Life Stage, in situ reporter) PMID:18981266
- mir-788 (ncRNA): (Nematoda Life Stage, in situ reporter) PMID:18981266
- mir-79 (ncRNA): (Nematoda Life Stage, in situ reporter) PMID:18981266
- mir-84 (ncRNA): (Nematoda Life Stage, in situ reporter) PMID:18981266
- mlt-10 (Molting protein mlt-10): (Nematoda Life Stage, in situ reporter) PMID:16122351; (Nematoda Life Stage, in situ reporter) PMID:20335506
- mlt-8 (uncharacterized protein): (Nematoda Life Stage, in situ reporter) PMID:16122351
- nas-3 (Zinc metalloproteinase nas-3): (Nematoda Life Stage, in situ reporter) PMID:20109220
- nas-36 (Zinc metalloproteinase nas-36): (Nematoda Life Stage, in situ reporter) PMID:15255192
- nas-37 (Zinc metalloproteinase nas-37): (Nematoda Life Stage, in situ reporter) PMID:15255192
- pnc-1 (nicotinamidase): (Nematoda Life Stage, in situ reporter) PMID:24753121
- qua-1 (Protein qua-1): (Nematoda Life Stage, in situ reporter) PMID:16122351; (Nematoda Life Stage, in situ reporter) PMID:16502424
- rncs-1 (ncRNA): (Nematoda Life Stage, in situ reporter) PMID:18723671
- slt-1 (Slit homolog 1 protein): (Nematoda Life Stage, in situ reporter) PMID:11604136
- smf-3 (NRAMP-like transporter smf-3): (Nematoda Life Stage, in situ reporter) PMID:19924247
- srp-2 (Serpin domain-containing protein): (Nematoda Life Stage, in situ reporter) PMID:14739286
- sur-5 (Acetoacetyl-CoA synthetase): (Nematoda Life Stage, in situ reporter) PMID:9671465
- vha-17 (V-type proton ATPase subunit e): (Nematoda Life Stage, immunohistochemistry) PMID:15866168
